Curated Gene Ontology annotations of one organism
Evidence codes: EXP inferred from experiment; IPI physical interaction; ISS sequence or structural similarity

extracellular region (cellular component, GO:0005576)
- ORF1 (Genome polyprotein): located in, ISS

host cell Golgi membrane (cellular component, GO:0044178)
- ORF1: located in, EXP PMID:20976190

host cell endoplasmic reticulum membrane (cellular component, GO:0044167)
- ORF1: located in, ISS

identical protein binding (molecular function, GO:0042802)
- ORF2 (Capsid protein VP1): enables, IPI with UniProtKB:Q83884 PMID:18599458

ribonucleoside triphosphate phosphatase activity (molecular function, GO:0017111)
- ORF1: enables, EXP PMID:29237842

Organism: Norovirus Hu/1968/US
